histone ubiquitin ligase activity
Homo sapiens, Gene Ontology annotations

Catalysis of the transfer of ubiquitin to a histone substrate.

Identifier: GO:0140852
Parent terms: is a ubiquitin protein ligase activity; is a histone modifying activity
Child terms with annotated genes: histone H2A ubiquitin ligase activity (8); histone H2B ubiquitin ligase activity (2); histone H3 ubiquitin ligase activity (4); histone H4 ubiquitin ligase activity (1)
Aspect: molecular function
Evidence codes: IDA direct assay; IMP mutant phenotype

Genes annotated directly (3):
- DTX3L (deltex E3 ubiquitin ligase 3L): enables, IMP PMID:26479788
- HUWE1 (HECT, UBA and WWE domain containing E3 ubiquitin protein ligase 1): enables, IDA PMID:15767685
- RNF168 (ring finger protein 168): enables, IDA PMID:19500350; IDA (has input H2AC1) PMID:22980979

Further genes annotated to more specific terms (13):
HLTF, PCGF5, PCGF3, MSL2, BARD1, UHRF1, UBR2, BRCA1, G2E3, PHF7, TRIM37, RNF2, RNF20
